Gmip
Mus musculus, miEAA, miRTarBase mature

microRNAs (11):
mmu-miR-1192, mmu-miR-129-1-3p, mmu-miR-129-2-3p, mmu-miR-1896, mmu-miR-3064-5p, mmu-miR-3085-3p, mmu-miR-3471, mmu-miR-494-3p, mmu-miR-495-3p, mmu-miR-5101, mmu-miR-875-3p
